Organism: Homo sapiens
Source: miEAA, miRPathDB GO Biological process mature

microRNAs (4):
hsa-miR-1193, hsa-miR-214-3p, hsa-miR-32-5p, hsa-miR-9-5p

microRNA set: axonal transport
